Organism: Homo sapiens
Source: ChEA3 tissue library, pancreas
Content: genes co-expressed with the factor in samples of this tissue

Co-expressed genes (300):
ANP32B RPL36A SH2D2A CLEC2B PHOSPHO1 RASSF3 SLC25A37 RBL1 STRN COTL1 ADARB1 RP11-641D5.1 STK17A GFI1 DEF6 RPIA ELK3 PPP1R18 RAP2B PYGL LYN C19orf38 LHX6 STK4 FCHSD2
RBM38 RGS19 CASP1 ARHGDIB CCL14 MATK PTPN12 LILRA1 CEACAM3 FAM78A CALHM6 DIAPH1 RALB HBM TAF4B NIN DPYD EPB41 SPTA1 DUSP7 GRK6 KIF15 CA1 DOCK11 HBB
GYPA RASSF2 STK10 STYX STK17B TBC1D31 EVI2B SPECC1 ZNF217 HCK S100A12 LTA4H RAB8A PIK3CG C17orf67 ALAS2 ANK1 AIF1L KLF1 FNBP1 AATF ERBIN NINJ2 GIMAP1 GYPC
HBA2 GPSM3 ERG YBX1 AIF1 TRIM10 HK1 NMI CCDC69 IFIT1B S100A9 PVRIG BCL2L2-PABPN1 PIK3R5 S1PR5 RCSD1 PIP4K2A PABPC4 RAC2 ALG1L13P KLRB1 TRGC2 ODF2 RP11-705C15.2 CASP4
GIMAP6 C1orf115 NKG7 LYL1 IRF8 EPB42 TOP1 TYROBP STAP1 GIMAP4 SNCA H2BC14 ARAP2 H2AC16 STX11 TRIM58 HBD MBNL3 SH3TC2 H4C13 CD300E HCLS1 BAZ1A APOL3 SASH3
ARRB2 DOCK2 TNF TFEC BCL2 FLI1 FGR PRX SERPINB9 SPIC AHSP MCTP1 AC079325.6 CLNS1A SIAH2 TPO L3MBTL3 MOB3A TTLL11 WAS IGHE LCP2 KRT1 PLEK MOB1A
ZEB2 UBXN7 AL078584.1 OR2W3 SNX20 FYB1 CORO1C SAMHD1 BCL2A1 TIPE2 ADD2 CYTIP RP11-75L1.2 ZNF366 HNRNPA3P6 TMOD3 AOAH FCN1 CD48 FAM107A IKZF1 TASL PRKX GIMAP7 AIM2
AQP9 FHDC1 C1orf162 RP11-474G23.1 RPL26 NEIL3 PRKCB APBB1IP GVINP1 ARHGAP30 MNDA RPL28 FCGR3A ZEB1 TNFSF8 NOP14 TEAD4 ZNF831 RRP1B JCAD ZNF296 H2AC14 TMEM71 TBX21 RP4-641G12.3
MYB PSTPIP2 NFATC1 VPREB3 GIMAP8 MPO CST7 CEP192 IRAG2 PSIP1 CDYL EVI2A MMP8 ARHGEF6 LSP1 FABP4 SPI1 NCF2 MRE11 RASA3 BTK NFATC3 ABI3 SP140 ZNF367
TRAK2 MS4A3 PIK3CD DOK3 STX6 P2RY13 SLA RIPOR2 MYC LITAF CLECL1 ZNF890P MKRN1 ARHGAP25 TAGAP GZMA MEFV PABPC1 CD52 RXFP2 RASA2 NAP1L1 ICAM3 CD244 XXBAC-BPG541D20.6
SIGLEC9 CARD6 PROK2 PTPRCAP GSPT1 WARS1 CD5L XXBAC-BCX360G3.2 XXBAC-BPG554J19.2 JAML S100A8 GIMAP5 NHERF2 NCKAP1L MEOX2 GATAD2A SIGLEC17P GAPT FECH CSK GIMAP2 NCF1 KLRC4-KLRK1 BIN2 RP11-673C5.1
CYRIA E2F2 LCN6 FPR1 IGKV1OR2-108 TLR8 AC013264.1 DCAF12 SMCHD1 HBA1 TET3 NFE2 RP11-206L10.8 DOK2 PALMD OSR1 GNLY ANO2 ADGRE3 HSPA12B CEACAM21 BCL6B IL16 DOCK8 BCL11B

Transcription factor: YBX3 (Y-box binding protein 3)
